Relations of Homo sapiens RPE in MSigDB transcription factor motif sets, through Pathway Commons

RPE has its expression controlled by ELK1; ESRRA; POU3F2; SP1.